Organism: Homo sapiens
Source: Gene Ontology annotations
Aspect: biological process
Evidence codes: TAS traceable author statement

Genes annotated directly (2):
- ARIH1 (ariadne RBR E3 ubiquitin protein ligase 1): involved in, TAS
- HERC5 (HECT and RLD domain containing E3 ubiquitin protein ligase 5): involved in, TAS

GO term: PKR/eIFalpha signaling
An intracellular signaling cassette that starts with activation and autophosphorylation of PKR (also known as EIF2AK2), which phosphorylates proteins including the translation initiation factor eIF2 to inhibit translation. PKR is activated by stress signals and during the antiviral response, activated by binding to viral double-stranded RNA (dsRNA) leading to inhibition of protein synthesis during viral infection.
Identifier: GO:0039585
Synonyms: EIF2AK2 signal transduction; EIF2AK2/PRK signaling; PKR signal transduction; PKR signaling pathway; signaling through PKR
Parent terms: is a integrated stress response signaling
